Organism: Rattus norvegicus
Source: miEAA, KEGG mature

microRNAs (23):
rno-miR-9a-5p, rno-miR-290, rno-miR-98-5p, rno-miR-124-3p, rno-miR-144-3p, rno-miR-350, rno-miR-29a-3p, rno-miR-190a-5p, rno-miR-146a-5p, rno-miR-351-3p, rno-miR-181c-5p, rno-miR-155-5p, rno-miR-542-3p, rno-miR-199a-5p, rno-miR-344b-1-3p, rno-miR-203a-3p, rno-miR-27a-3p, rno-miR-21-5p, rno-miR-24-3p, rno-miR-30c-1-3p, rno-miR-27b-3p, rno-miR-384-5p, rno-miR-17-5p

microRNA set: Coronavirus disease - COVID-19
